Disease: obstructive nephropathy
Species: Homo sapiens
Database: Rat Genome Database disease ontology annotations
Description: A kidney disease characterized by kidney damage and dysfunction resulting from urinary tract obstruction.
Identifier: DOID:0070314
Synonyms: CON; congenital obstructive nephropathy
Parent terms: is a kidney disease
Evidence codes: ISS sequence or structural similarity

Genes annotated directly (3):
- AQP2 (aquaporin 2): ISS from MouseDO
- EXOC5 (exocyst complex component 5): ISS from MouseDO
- MOCOS (molybdenum cofactor sulfurase): ISS from MouseDO
